Organism: Homo sapiens
Source: Enrichr library Virus-Host PPI P-HIPSTer 2020
Set type: human proteins that interact, or are predicted to interact, with a virus or viral protein
Resource: http://phipster.org/

Genes (26):
- YWHAB (tyrosine 3-monooxygenase/tryptophan 5-monooxygenase activation protein beta)
- VCAM1 (vascular cell adhesion molecule 1)
- GRB2 (growth factor receptor bound protein 2)
- STAT1 (signal transducer and activator of transcription 1)
- SRC (SRC proto-oncogene, non-receptor tyrosine kinase)
- PKM (pyruvate kinase M1/2)
- NPM1 (nucleophosmin 1)
- YWHAZ (tyrosine 3-monooxygenase/tryptophan 5-monooxygenase activation protein zeta)
- CTNNB1 (catenin beta 1)
- YWHAQ (tyrosine 3-monooxygenase/tryptophan 5-monooxygenase activation protein theta)
- CD8A (CD8 subunit alpha)
- PFAS (phosphoribosylformylglycinamidine synthase)
- YWHAH (tyrosine 3-monooxygenase/tryptophan 5-monooxygenase activation protein eta)
- SFN (stratifin)
- STAT3 (signal transducer and activator of transcription 3)
- ICAM1 (intercellular adhesion molecule 1)
- TERF2 (telomeric repeat binding factor 2)
- ELAVL1 (ELAV like RNA binding protein 1)
- HSPA5 (heat shock protein family A (Hsp70) member 5)
- SUMO2 (small ubiquitin like modifier 2)
- EGFR (epidermal growth factor receptor)
- FN1 (fibronectin 1)
- B2M (beta-2-microglobulin)
- BRCA1 (BRCA1 DNA repair associated)
- YWHAG (tyrosine 3-monooxygenase/tryptophan 5-monooxygenase activation protein gamma)
- YWHAE (tyrosine 3-monooxygenase/tryptophan 5-monooxygenase activation protein epsilon)

Gene list: Human cosavirus B VP1
